Gene list: rheumatica
Species: Homo sapiens
Database: Harmonizome dataset GeneRIF Biological Term Annotations
Set type: biological term
Association: gene-biological term associations from literature-supported statements describing functions of genes
Measurement: association by literature curation

Genes (11):
HLA-DRB1, ICAM1, IFNG, IL10, IL13, KLRB1, KLRK1, MX1, TLR4, TLR9, TNF
